hepatic steatosis
Mus musculus (genes given as human orthologs), Harmonizome dataset MPO Gene-Phenotype Associations

The presence of steatosis in the liver. (Human Phenotype Ontology, HP_0001397)

Link: http://www.informatics.jax.org/searches/Phat.cgi?id=MP:0002628
Set type: phenotype
Association: gene-phenotype associations from phenotyping studies of knockout mice
Measurement: association by various assays depending on phenotype

Genes (165):
A2M, ABCA1, ABCG1, ABHD5, ACADL, ACADM, ACADS, ACADVL, ACOX1, ADCYAP1, ADIPOQ, ADK, AGPAT2, AGPAT5, AHR, ALMS1, APC, APOB, ATF6, ATXN2, BAG3, BBS2, BBS4, BCO1, BCO2,
BCS1L, BHMT, BRD2, BSCL2, C3, C5AR2, CAVIN3, CBS, CDKN1A, CEBPA, CLOCK, CPT1C, CSPG4, CTHRC1, CYP19A1, CYP2E1, DDIT3, DECR1, DLK1, EBF1, ELOVL5, EPM2A, EPM2AIP1, ERCC1, FFAR4,
FGF21, FGL1, FSTL3, G6PC1, GCK, GNA11, GOLM1, GPRC6A, GPX7, GSTZ1, GUCY2C, HADHA, HADHB, HDAC3, HNF1A, HNF4A, HPRT1, HSD11B1, IGF2BP1, IGFBP1, INS, INSR, KDM3A, KIT, KMT2B,
KRT8, LACTB2, LDLR, LEP, LEPR, LIPA, LIPI, LPIN1, LTA, MACROH2A1, MAN2C1, MAT1A, MC4R, MGAT4A, MIR122, MMUT, MRAP2, MTTP, NCOA5, NCOR1, NEIL1, NFE2L2, NMU, NOS3, NPBWR1,
NPC1, NPY5R, NPY6RP, NR1H3, NR1H4, OCA2, OMA1, OPA3, OSMR, PANK1, PCCA, PCK1, PEMT, PEX1, PEX11A, PEX13, PEX2, PEX7, PHYH, PITPNA, PITX3, PLA2G12B, PLA2G15, PNPLA2, POMC,
POR, POU3F2, PPARA, PPARG, PPARGC1A, PPARGC1B, PRKCI, PRLH, PROX1, PTGER4, RBL1, RGN, RTN4RL1, SAMD4A, SCG5, SEC61A1, SERPINC1, SESN2, SIRPA, SIRT3, SIRT7, SLC22A5, SLC25A13, SLC2A4, SLC5A10,
SMG1, SOCS1, SOD1, SOD2, STEAP4, TERF2IP, THEM5, TLR2, TLR5, TNF, TP53, TUB, TXNIP, UROS, VHL
